# cerebrovascular disease

Organism: Xenopus laevis
Source: Alliance of Genome Resources disease annotations
Further genes annotated only to more specific terms: 368
Evidence codes: IEA electronic annotation

An vascular disease that is characterized by dysfunction of the blood vessels supplying the brain.

Associated genes (58):
- adipoq.L (adiponectin, C1Q and collagen domain containing L homeolog): marker via orthology, IEA based on ADIPOQ (Hsa)
- adipoq.S (adiponectin, C1Q and collagen domain containing S homeolog): marker via orthology, IEA based on ADIPOQ (Hsa)
- agt.L (angiotensinogen L homeolog): implicated via orthology, IEA based on AGT (Hsa)
- agt.S (angiotensinogen S homeolog): implicated via orthology, IEA based on AGT (Hsa)
- agtr1.L (angiotensin II receptor type 1 L homeolog): implicated via orthology, IEA based on AGTR1 (Hsa)
- agtr1.S (angiotensin II receptor type 1 S homeolog): implicated via orthology, IEA based on AGTR1 (Hsa)
- apoe.L (apolipoprotein E L homeolog): implicated via orthology, IEA based on APOE (Hsa)
- apoe.S (apolipoprotein E S homeolog): implicated via orthology, IEA based on APOE (Hsa)
- bdnf.L (brain-derived neurotrophic factor L homeolog): implicated via orthology, IEA based on BDNF (Hsa)
- bdnf.S (brain-derived neurotrophic factor S homeolog): implicated via orthology, IEA based on BDNF (Hsa)
- cfh.L (complement factor H L homeolog): implicated via orthology, IEA based on CFH (Hsa)
- cfh.S (complement factor H S homeolog): implicated via orthology, IEA based on CFH (Hsa)
- col4a1.L (collagen, type IV, alpha 1 L homeolog): implicated via orthology, IEA based on COL4A1 (Hsa)
- col4a1.S (collagen, type IV, alpha 1 S homeolog): implicated via orthology, IEA based on COL4A1 (Hsa)
- col4a2.L (collagen, type IV, alpha 2 L homeolog): implicated via orthology, IEA based on COL4A2 (Hsa)
- col4a2.S (collagen, type IV, alpha 2 S homeolog): implicated via orthology, IEA based on COL4A2 (Hsa)
- csf3.L (colony stimulating factor 3 L homeolog): implicated via orthology, IEA based on CSF3 (Hsa)
- csf3.S (colony stimulating factor 3 S homeolog): implicated via orthology, IEA based on CSF3 (Hsa)
- cyp3a4.2.L (cytochrome P450 family 3 subfamily A member 4, gene 2 L homeolog): implicated via orthology, IEA based on CYP3A4 (Hsa)
- cyp3a4.L (cytochrome P450 family 3 subfamily A member 4, gene 1 L homeolog): implicated via orthology, IEA based on CYP3A4 (Hsa)
- epo.L (erythropoietin L homeolog): implicated via orthology, IEA based on EPO (Hsa)
- epo.S (erythropoietin S homeolog): implicated via orthology, IEA based on EPO (Hsa)
- erbb4.L (erb-b2 receptor tyrosine kinase 4 L homeolog): marker via orthology, IEA based on ERBB4 (Hsa)
- erbb4.S (erb-b2 receptor tyrosine kinase 4 S homeolog): marker via orthology, IEA based on ERBB4 (Hsa)
- f13a1.L (coagulation factor XIII, A1 polypeptide L homeolog): implicated via orthology, IEA based on F13A1 (Hsa)
- f13a1.S (coagulation factor XIII, A1 polypeptide S homeolog): implicated via orthology, IEA based on F13A1 (Hsa)
- f2.L (coagulation factor II, thrombin L homeolog): marker via orthology, IEA based on F2 (Hsa)
- f2.S (coagulation factor II, thrombin S homeolog): marker via orthology, IEA based on F2 (Hsa)
- f7.S (coagulation factor 7 (serum prothrombin conversion accelerator) S homeolog): implicated via orthology, IEA based on F7 (Hsa)
- g6pd.L (glucose-6-phosphate dehydrogenase L homeolog): implicated via orthology, IEA based on G6PD (Hsa)
- g6pd.S (glucose-6-phosphate dehydrogenase S homeolog): implicated via orthology, IEA based on G6PD (Hsa)
- glce.L (glucuronic acid epimerase L homeolog): implicated via orthology, IEA based on GLCE (Hsa)
- glce.S (glucuronic acid epimerase S homeolog): implicated via orthology, IEA based on GLCE (Hsa)
- gpx3.L (glutathione peroxidase 3 L homeolog): marker via orthology, IEA based on GPX3 (Hsa)
- gpx3.S (glutathione peroxidase 3 S homeolog): marker via orthology, IEA based on GPX3 (Hsa)
- grp.L (gastrin releasing peptide L homeolog): marker via orthology, IEA based on GRP (Hsa)
- grp.S (gastrin releasing peptide S homeolog): marker via orthology, IEA based on GRP (Hsa)
- gsn.L (gelsolin L homeolog): marker via orthology, IEA based on GSN (Hsa)
- gsn.S (gelsolin S homeolog): marker via orthology, IEA based on GSN (Hsa)
- hmox1.L (heme oxygenase 1 L homeolog): implicated via orthology, IEA based on HMOX1 (Hsa)
- hmox1.S (heme oxygenase 1 S homeolog): implicated via orthology, IEA based on HMOX1 (Hsa)
- il6.L (interleukin 6 L homeolog): implicated via orthology, IEA based on IL6 (Hsa)
- il6.S (interleukin 6 S homeolog): implicated via orthology, IEA based on IL6 (Hsa)
- itgav.L (integrin subunit alpha V L homeolog): implicated via orthology, IEA based on ITGAV (Hsa)
- lmna.L (lamin A/C L homeolog): implicated via orthology, IEA based on LMNA (Hsa)
- lmna.S (lamin A/C S homeolog): implicated via orthology, IEA based on LMNA (Hsa)
- mmp1.L (matrix metallopeptidase 1 L homeolog): implicated via orthology, IEA based on MMP1 (Hsa)
- mmp1.S (matrix metallopeptidase 1 S homeolog): implicated via orthology, IEA based on MMP1 (Hsa)
- p2ry12.L (purinergic receptor P2Y, G-protein coupled, 12 L homeolog): implicated via orthology, IEA based on P2RY12 (Hsa)
- p2ry12.S (purinergic receptor P2Y, G-protein coupled, 12 S homeolog): implicated via orthology, IEA based on P2RY12 (Hsa)
- pik3cb.L (phosphatidylinositol-4,5-bisphosphate 3-kinase catalytic subunit beta L homeolog): marker via orthology, IEA based on PIK3CB (Hsa)
- pik3cb.S (phosphatidylinositol-4,5-bisphosphate 3-kinase catalytic subunit beta S homeolog): marker via orthology, IEA based on PIK3CB (Hsa)
- pkd1l1.L (polycystin 1 like 1, transient receptor potential channel interacting L homeolog): implicated via orthology, IEA based on PKD1L1 (Hsa)
- serpina3.L (serpin peptidase inhibitor, clade A (alpha-1 antiproteinase, antitrypsin), member 3 L homeolog): implicated via orthology, IEA based on SERPINA3 (Hsa)
- tnf.L (tumor necrosis factor L homeolog): implicated via orthology, IEA based on TNF (Hsa)
- tnf.S (tumor necrosis factor S homeolog): implicated via orthology, IEA based on TNF (Hsa)
- yap1.L (Yes associated protein 1 L homeolog): marker via orthology, IEA based on YAP1 (Hsa)
- yap1.S (Yes associated protein 1 S homeolog): marker via orthology, IEA based on YAP1 (Hsa)

Identifier: DOID:6713
Synonyms: brain vascular disorder; brain vascular disorders; cerebrovascular diseases; cerebrovascular disorder; cerebrovascular disorders; cerebrovascular insufficiencies
Parent terms: is a vascular disease; is a brain disease
Child terms with annotated genes: stroke (216); cerebral cavernous malformation (19); brain small vessel disease (23); basal ganglia cerebrovascular disease (2); periventricular leukomalacia (2); intracranial arterial disease (119); Sneddon syndrome (2); intracranial vasospasm (6); brain ischemia (165); carotid artery disease (89); brain infarction (118); intracranial embolism (2); central nervous system vasculitis (25); cerebrovascular benign neoplasm (2); vascular dementia (33); Intracranial Hemorrhages (2); Intracranial Embolism and Thrombosis (6)
